Ferroptosis drivers, FerrDb: gene and evidence
Organism: Homo sapiens

H3C3: In addition, histone H3 could induce ferroptosis in RAW264.7 macrophages with increased level of Fe2+ and ROS and decreased levels of GPX4 and GSH [H3C3 promotes Ferroptosis; deduced; PMID 36226351]
H3C4: In addition, histone H3 could induce ferroptosis in RAW264.7 macrophages with increased level of Fe2+ and ROS and decreased levels of GPX4 and GSH [H3C4 promotes Ferroptosis; deduced; PMID 36226351]
H3C6: In addition, histone H3 could induce ferroptosis in RAW264.7 macrophages with increased level of Fe2+ and ROS and decreased levels of GPX4 and GSH [H3C6 promotes Ferroptosis; deduced; PMID 36226351]
H3C7: In addition, histone H3 could induce ferroptosis in RAW264.7 macrophages with increased level of Fe2+ and ROS and decreased levels of GPX4 and GSH [H3C7 promotes Ferroptosis; deduced; PMID 36226351]
H3C8: In addition, histone H3 could induce ferroptosis in RAW264.7 macrophages with increased level of Fe2+ and ROS and decreased levels of GPX4 and GSH [H3C8 promotes Ferroptosis; deduced; PMID 36226351]
H3C10: In addition, histone H3 could induce ferroptosis in RAW264.7 macrophages with increased level of Fe2+ and ROS and decreased levels of GPX4 and GSH [H3C10 promotes Ferroptosis; deduced; PMID 36226351]
H3C11: In addition, histone H3 could induce ferroptosis in RAW264.7 macrophages with increased level of Fe2+ and ROS and decreased levels of GPX4 and GSH [H3C11 promotes Ferroptosis; deduced; PMID 36226351]
H3C12: In addition, histone H3 could induce ferroptosis in RAW264.7 macrophages with increased level of Fe2+ and ROS and decreased levels of GPX4 and GSH [H3C12 promotes Ferroptosis; deduced; PMID 36226351]
H3C13: In addition, histone H3 could induce ferroptosis in RAW264.7 macrophages with increased level of Fe2+ and ROS and decreased levels of GPX4 and GSH [H3C13 promotes Ferroptosis; deduced; PMID 36226351]
H3C14: In addition, histone H3 could induce ferroptosis in RAW264.7 macrophages with increased level of Fe2+ and ROS and decreased levels of GPX4 and GSH [H3C14 promotes Ferroptosis; deduced; PMID 36226351]
H3C15: In addition, histone H3 could induce ferroptosis in RAW264.7 macrophages with increased level of Fe2+ and ROS and decreased levels of GPX4 and GSH [H3C15 promotes Ferroptosis; deduced; PMID 36226351]
ARMC5: ARMC5 depletion induces lipid accumulation in cell cytoplasm and decreases sensitivity to ferroptosis [ARMC5 inhibits NRF1, NRF1 inhibits Ferroptosis; validated; PMID 35997859]
S100A8: Knockdown of S100A8 inhibit autophagy-dependent ferroptosis in microglia [S100A8 promotes Ferroptosis; validated; PMID 35870523]
BRD4: BRD4 inhibition limits erastin-induced ferroptosis in vitro and in vivo [BRD4 promotes Ferroptosis; deduced; PMID 36309482] Inhibition of BRD4 decreased the sensitivity of osteosarcoma cells to erastin-induced ferroptosis [BRD4 promotes SRPK2, SRPK2 promotes SRSF2, SRSF2 promotes ACSL3, ACSL3 promotes Ferroptosis; validated; PMID 37993451]
OsFER2: These combined results suggest that OsFER2 expression positively regulates iron- and ROS-dependent ferroptotic cell death and defense response in rice-M. oryzae interactions [OsFER2 promotes Ferroptosis; validated; PMID 36352872]
EIF4E: Overall, these results indicate that EIF4E may favor ferroptosis in a protein synthesis-independent manner [EIF4E promotes ALDH1B1, ALDH1B1 inhibits GPX4, GPX4 inhibits Ferroptosis; validated; PMID 36274088]
SLC6A14: SLC6A14 facilitates epithelial cell ferroptosis via the C/EBPβ-PAK6 axis in ulcerative colitis [SLC6A14 promotes C/EBPβ, C/EBPβ inhibits PAK6, PAK6 inhibits Ferroptosis; validated; PMID 36272033]
CircLRFN5: CircLRFN5 overexpression inhibits the cell viabilities, proliferation, neurospheres formation, stemness and tumorigenesis of GSCs via inducing ferroptosis [CircLRFN5 inhibits PRRX2, PRRX2 promotes GCH1, GCH1 inhibits Ferroptosis; validated; PMID 36266731]
MIR93: MiR-93-5p promotes granulosa cell apoptosis and ferroptosis by the NF-kB signaling pathway in polycystic ovary syndrome [MIR93 inhibits NF- κB, NF- κB inhibits Ferroptosis; validated; PMID 36341347] In summary, miR-93 mimics could reverse the inhibitory effect of 25 (OH) D3 on high glucose-induced oxidative stress and ferroptosis in hRMVECs [MIR93 promotes Ferroptosis; validated; PMID 36639741]
ARGLU1-DT: Overexpression of LINC00551 promotes autophagy-dependent ferroptosis of lung adenocarcinoma via upregulating DDIT4 by sponging miR-4328 [ARGLU1-DT inhibits miR-4328, miR-4328 inhibits DDIT4, DDIT4 promotes Ferroptosis; validated; PMID 36570007]
ACSL3: Conversely, ACSL3 inhibition decreases the susceptibility of ccRCC cells to ferroptosis, a non-apoptotic form of cell death involving lipid peroxidation [ACSL3 promotes Ferroptosis; validated; PMID 36192773]
PER2: Hepatocyte-Specific Knockout of Per2 May Mitigate NASH by Inhibiting Ferroptosis [PER2 promotes Ferroptosis; validated; PMID 36285301]
circAFF1: Knockdown of circAFF1 suppressed Hb-induced neuronal ferroptosis [circAFF1 inhibits MIR140, MIR140 inhibits GSK3B, GSK3B promotes Ferroptosis; validated; PMID 35952845]
EPHA2: EphA2 deficiency reduces renal ferroptosis during disseminated candidiasis [EPHA2 inhibits IL-23, IL-23 inhibits Ferroptosis; validated; PMID 36138043]
SHP-1: Src homology region 2 domain-containing phosphatase-1 (SHP-1) silencing rescues HCC cells from sorafenib-induced ferroptosis [SHP-1 inhibits STAT3, STAT3 promotes MCL1, MCL1 inhibits BECN1, BECN1  inhibits SLC7A11, SLC7A11 inhibits Ferroptosis; validated; PMID 36232407]
